Atg12 conjugating enzyme activity
Rattus norvegicus, Gene Ontology annotations

Isoenergetic transfer of Atg12 from one protein to another via the reaction X-Atg12 + Y = Y-Atg12 + X, where both the X-Atg12 and Y-Atg12 linkages are thioester bonds between the C-terminal amino acid of Atg12 and a sulfhydryl side group of a cysteine residue.

Identifier: GO:0061651
Parent terms: is a Atg12 transferase activity; is a ubiquitin-like protein conjugating enzyme activity
Aspect: molecular function
Evidence codes: IEA electronic annotation; ISO sequence orthology

Genes annotated directly (1):
- Atg10 (autophagy related 10): enables, IEA; ISO
